Organism: Homo sapiens
Source: ChEA3 tissue library, muscle
Content: genes co-expressed with the factor in samples of this tissue

Co-expressed genes (300):
KANK4, DKK2, IGFL2, AGPAT4, EGR2, PABPC4L, PROK1, KRT16, SLITRK6, TMEM215, KRT6C, GPR87, SPINK6, KRT6B, MINAR1, KRT6A, LINGO2, TDO2, COL17A1, TMPRSS11E, NKD2, SERPINB13, TSPAN13, SERPINB3, TBX3,
KRT84, SH2D2A, SMAD7, SERPINB5, IRF6, NOL4L, MICAL2, ZBED2, PCDH10, LAMP5, F3, MCC, AQP1, CILP2, GJB6, CASK, NFKBIZ, CCDC184, ARHGEF19, CDH11, STRA6, RP11-3L10.2, KRT17, TENM3, PDPN,
PTK7, KDM5B, GJB2, RP11-373A6.1, ARHGEF3, BAIAP2L1, GJA1, PTHLH, RP11-91J3.1, OTUB2, ENTPD4, NECTIN4, CHSY1, PTK2, RP11-275A14.1, SPINK5, ROBO1, OR5AW1P, TMEM87B, LEF1, IER3, CTPS2, DSC1, ROBO2, CDH10,
NCKAP5, LAMC2, ENC1, COL6A4P2, COG6, PTPRF, GRIN2D, RCVRN, SOX5, GPX5, SMYD3, ADAMTS12, RP11-350D17.3, KRT19P2, LOXL3, ATP2C1, KCTD10P1, SESN3, DIP2B, KRT14, RP11-533K9.3, GLCCI1, GJB5, ADGRL2, SPINT1,
DYNLT4, QRSL1P1, SGPL1, RANBP17, PDLIM1P4, RP3-425C14.7, ODAPH, HSP90AA4P, TTC21A, NOS2P1, SFN, PLD1, SIPA1L1, PDK3, CEMIP2, PTPN13, ANKRD50, KCTD12, DSG3, PIK3C2A, SOWAHC, CBL, RP11-342M1.6, SPRR2D, PLEKHA8,
MMP16, RP11-10G15.4, FDCSP, FLNB, MSX2, ARCN1, CTNND1, YIPF5, GNAI1, DIO3, TCAF1P1, SEC24A, VCAN, INPP5F, MBOAT2, COL13A1, PAPSS2, KLHL42, LYPD1, DSP, ZNF518B, RNF217, RAI14, SERP1, IGFL3,
ASXL3, UBE2J1, CSRNP3, SLC39A10, GOLGA2P4, SUCO, MEX3C, CMKLR1, PKP3, SKIL, PRKCI, PAPPA, ZNF334, GARIN5B, TMTC2, GLI2, GABRQ, TUSC3, ZBTB34, LRCH2, SEPTIN6, FOCAD, SACK1B, RIPK2, CTRB2,
DSG1, MPZL1, CTTNBP2, CAND1, PGM3, SUPT20H, TRPC1, ADGRF4, TGFB2, ZMYM2, FGD6, GJB3, AC068135.1, MANSC4, TENM4, TM9SF2, SS18, ASCC3, PTPRJ, ZNF597, GALNT3, CD200, RNF152, EXOC2, TMED7,
SMARCA1, FRMD6, CTD-2375G15.1, HMGN1P17, REST, TMEM39A, WNK3, TIMP3, ENTPD7, TFG, FNDC3B, MID1, CKAP4, PCDHA10, RYK, GLI3, SLC17A9, LEMD3, RP11-15P13.1, BBOX1, DLK1, STXBP6, MANBA, SP6, PCDHA8,
BICDL2, KIAA0753, TEK, ATP7A, SPATS2, SEC23A, ZNF69, SEC31A, ZNF697, GAS7, ETV6, CEP170, NAV2, FRS2, LPCAT1, RP11-344E13.1, WNK4, GFPT2, ZNF75A, LUZP1, CMTM6, MEIS3, TP53BP1, DAAM1, ALDH1A3,
BBS9, TNFRSF10B, OR13H1, MAP1B, PLEK2, ADORA2B, EGFL6, EXT2, GAMTP2, ARSB, ITCH, RABGGTB, FKBP14, PCDHA3, MTND3P1, CBX5, CLTC, BAMBI, TGFBR1, YWHAZ, TXNDC5, TDRP, N4BP2, PRLR, GATA6,
KCTD10, P3H1, COPB1, KCNG1, RP11-263F14.3, CRB3P1, GUCY1A1, PRR5L, AP3M1, USP6NL, STXBP2, MAML3, ARL5B, RP1-154J13.2, GRM8, SEC24D, RPL3, MIB1, SSXP10, TPST1, KIF2A, ITSN1, PJA2, OR13K1P, SNHG32

Transcription factor: RARB (retinoic acid receptor beta)
